Organism: Drosophila melanogaster
Source: Gene Ontology annotations
Aspect: biological process
Evidence codes: IBA biological aspect of ancestor; IDA direct assay; IEA electronic annotation; IGI genetic interaction; IMP mutant phenotype; NAS non-traceable author statement

Genes annotated directly (16):
- Nct (Nicastrin): involved in, IMP (part of Notch receptor processing) PMID:11781576; IMP PMID:11782315; IMP (part of Notch receptor processing) PMID:11782316; IMP (part of Notch receptor processing) PMID:12110170; 3 more
- sno (strawberry notch): involved in, IMP PMID:9171377
- Kul (Kuzbanian-like): involved in, IMP PMID:15576412; IMP PMID:30635283; IBA
- wry (weary): involved in, IMP PMID:20203305
- kuz (kuzbanian): involved in, IMP (part of Notch receptor processing) PMID:11799064; IMP PMID:17010965; IMP PMID:17157832; IMP PMID:18535782; 7 more
- PRAS40 (Proline-rich Akt substrate 40 kDa): acts upstream of or within, IDA PMID:12163404
- Psn (Presenilin): involved in, IMP PMID:10206646; IGI with N PMID:11134525; IMP PMID:11782315; IMP (part of Notch receptor processing) PMID:11782316; 6 more
- TfAP-2 (Transcription factor AP-2): involved in, IMP PMID:11262225
- N (Notch): involved in, IGI with sc, Su(H), da PMID:10790334; IMP PMID:10903170; IDA PMID:15611340; IMP PMID:16145661; 15 more
- pen-2 (presenilin enhancer): involved in, IMP (part of Notch receptor processing) PMID:12110170; IGI with aph-1, Nct, Psn PMID:20421416
- Ser (Serrate): involved in, IMP PMID:16093323; IMP PMID:16125166; IMP (part of imaginal disc-derived wing margin morphogenesis) PMID:1657403; IMP PMID:20203305; 8 more
- aph-1 (anterior pharynx defective 1): involved in, IMP PMID:12110170; IMP (part of Notch receptor processing) PMID:12110170; IGI with Nct, pen-2, Psn PMID:20421416; IBA
- Su(H) (Suppressor of Hairless): involved in, IMP PMID:10673509; IGI with sc, N, da PMID:10790334; IMP PMID:10903170; IGI with N PMID:11166182; 13 more
- Delta (delta): involved in, IDA PMID:10935637; IDA PMID:15611340; IMP PMID:16093323; IMP (part of imaginal disc-derived wing margin morphogenesis) PMID:1657403; 20 more
- mam (mastermind): involved in, IGI with Delta PMID:10545243; IGI with N PMID:10545243; IMP PMID:10545243; IGI with dx PMID:2123462; 5 more
- Tace (tace): involved in, IMP PMID:18535782; IBA

Genes annotated directly: involved in, IEA (8):
- dx (deltex)
- E(spl)m2-BFM (Enhancer of split m2, Bearded family member)
- E(spl)m4-BFM (Enhancer of split m4, Bearded family member)
- E(spl)malpha-BFM (Enhancer of split malpha, Bearded family member)
- Gnptab (N-acetylglucosamine-1-phosphate transferase subunits alpha and beta)
- O-fut1 (O-fucosyltransferase 1)
- Ocho (ocho)
- Tom (Twin of m4)

Genes annotated directly: involved in, IBA (5):
uif, C901, mib1, Hey, cwo

Complexes and other annotated entities (1):
- CSL-Notch-Mastermind transcriptional activation complex: involved in, NAS PMID:21737682

GO term: Notch signaling pathway
The series of molecular signals initiated by an extracellular ligand binding to the receptor Notch on the surface of a target cell, and ending with the regulation of a downstream cellular process, e.g. transcription.
Identifier: GO:0007219
Synonyms: N signaling pathway; N signalling pathway; Notch receptor signaling pathway; Notch receptor signalling pathway; Notch signalling pathway; Notch-receptor signaling pathway
Parent terms: is a cell surface receptor signaling pathway
Child terms with annotated genes: Notch receptor processing, ligand-dependent (4)
